# methenyltetrahydrofolate cyclohydrolase activity

Organism: Caenorhabditis elegans
Source: Gene Ontology annotations
Aspect: molecular function
Evidence codes: IBA biological aspect of ancestor; IEA electronic annotation

Catalysis of the reaction: 5,10-methenyltetrahydrofolate + H2O = 10-formyltetrahydrofolate.

Genes annotated directly (2):
- dao-3 (C-1-tetrahydrofolate synthase, cytoplasmic): enables, IEA; IBA
- K07E3.4 (formate--tetrahydrofolate ligase): enables, IEA

Identifier: GO:0004477
Synonyms: 5,10-methenyl-THF cyclohydrolase activity
Parent terms: is a cyclohydrolase activity
